# FOXL2 (forkhead box L2)

Organism: Homo sapiens
Source: TFLink, small-scale evidence

Targets (6):
- CCND2 (cyclin D2): inferred by curator [TRRUST]; PMID 21862621, 29087512
- CYP11A1 (cytochrome P450 family 11 subfamily A member 1): inferred by curator [TRRUST]; PMID 21862621, 29087512
- CYP19A1 (cytochrome P450 family 19 subfamily A member 1): inferred by curator [TFe_via_DoRothEA, TRRUST]; PMID 21862621, 29087512, 22458515
- GUCY2C (guanylate cyclase 2C): inferred by curator [TRRUST]; PMID 21862621, 29087512
- SIRT1 (sirtuin 1): inferred by curator [TFe_via_DoRothEA, TRRUST]; PMID 19010791, 29087512, 22458515
- STAR (steroidogenic acute regulatory protein): inferred by curator [TRRUST]; PMID 21862621, 29087512
